Compound: PD232124
Species: Homo sapiens
Database: Probes & Drugs

Targets (4):
- CYP3A4 (cytochrome P450 family 3 subfamily A member 4): biochemical pActivity 5.75
- HPGD (15-hydroxyprostaglandin dehydrogenase): biochemical pActivity 4.5
- KMT2A (lysine methyltransferase 2A): biochemical pActivity 4.95
- MEN1 (menin 1): biochemical pActivity 4.95
